Gene set: BIOCARTA_CARM_ER_PATHWAY
Species: Homo sapiens
Database: MSigDB 2026.2.Hs, BioCarta pathways
Description: CARM1 and Regulation of the Estrogen Receptor. Several forms of post-translational modification regulate protein activities. Recently, protein methylation by CARM1 (coactivator-associated arginine methyltransferase 1) has been observed to play a key role in transcriptional regulation. CARM1 associates with the p160 class of transcriptional coactivators involved in gene activation by steroid hormone family receptors. CARM1 also interacts with CBP/p300 transcriptional coactivators involved in gene activation by a large variety of transcription factors, including steroid hormone receptors and CEBP. One target of CARM1 is the core histones H3 and H4, which are also targets of the histone acetylase activity of CBP/p300 coactivators. Recruitment of CARM1 to the promoter region by binding to coactivators increases histone methylation and makes promoter regions more accessible for transcription. Another target of CARM1 methylation is a coactivator it interacts with, CBP. Methylation of CBP by CARM1 blocks CBP from acting as a coactivator for CREB and redirects the limited CBP pool in the cell to be available for steroid hormone receptors. Other forms of post-translational protein modification such as phosphorylation are reversible in nature, but as of yet a protein demethylase is not known. The methylation activity of CARM1 modulates the activity of specific transcriptional regulators. CARM1 acts as a coactivator for the myogenic transcription factor Mef2c, and is necessary for normal muscle cell differentiation. The estrogen receptor is another transcription factor that uses CARM1 as one of several coactivators, acting synergistically with CBP through the Grip1 member of the p160 family of coactivators. The interaction of estrogen receptor with various ligand-dependent coactivators may produce the tissue selective response of some estrogen receptor ligands like tamoxifen.

Members (26):
- NCOR2 (nuclear receptor corepressor 2)
- CARM1 (coactivator associated arginine methyltransferase 1)
- TBP (TATA-box binding protein)
- HDAC2 (histone deacetylase 2)
- NRIP1 (nuclear receptor interacting protein 1)
- PHB2 (prohibitin 2)
- SPEN (spen family transcriptional repressor)
- GRIP1 (glutamate receptor interacting protein 1)
- HDAC3 (histone deacetylase 3)
- NR0B1 (nuclear receptor subfamily 0 group B member 1)
- HDAC1 (histone deacetylase 1)
- HDAC5 (histone deacetylase 5)
- HDAC6 (histone deacetylase 6)
- HDAC4 (histone deacetylase 4)
- CCND1 (cyclin D1)
- BRCA1 (BRCA1 DNA repair associated)
- CREBBP (CREB binding lysine acetyltransferase)
- ESR1 (estrogen receptor 1)
- MEF2C (myocyte enhancer factor 2C)
- SRA1 (steroid receptor RNA activator 1)
- GTF2A1 (general transcription factor IIA subunit 1)
- PELP1 (proline, glutamate and leucine rich protein 1)
- PPARGC1A (PPARG coactivator 1 alpha)
- MED1 (mediator complex subunit 1)
- EP300 (EP300 lysine acetyltransferase)
- H3C14 (H3 clustered histone 14)
